Hormone-mediated Signaling Pathway 
Homo sapiens, miEAA, TAM Function precursor

microRNAs (58):
hsa-mir-101-1, hsa-mir-16-1, hsa-mir-23b, hsa-mir-133b, hsa-mir-126, hsa-let-7a-1, hsa-mir-223, hsa-mir-7-3, hsa-mir-199a-1, hsa-mir-499b, hsa-mir-7-1, hsa-mir-7-2, hsa-mir-15a, hsa-mir-135b, hsa-mir-19a, hsa-mir-363, hsa-mir-132, hsa-mir-124-3, hsa-mir-199a-2, hsa-mir-1-1, hsa-mir-27a, hsa-mir-133a-1, hsa-mir-17, hsa-mir-22, hsa-mir-24-2,
hsa-mir-98, hsa-mir-221, hsa-mir-23a, hsa-mir-1-2, hsa-mir-20a, hsa-mir-92a-2, hsa-let-7a-2, hsa-mir-9-2, hsa-mir-29a, hsa-mir-206, hsa-mir-30d, hsa-mir-9-1, hsa-mir-124-1, hsa-mir-146a, hsa-mir-375, hsa-mir-9-3, hsa-mir-128-1, hsa-mir-92a-1, hsa-mir-18a, hsa-mir-133a-2, hsa-mir-499a, hsa-mir-16-2, hsa-mir-101-2, hsa-let-7a-3, hsa-mir-34a,
hsa-mir-21, hsa-mir-128-2, hsa-mir-124-2, hsa-mir-379, hsa-mir-208b, hsa-mir-24-1, hsa-mir-212, hsa-mir-208a
